# increased double-negative t cell number

Organism: Mus musculus (genes given as human orthologs)
Source: Harmonizome dataset MPO Gene-Phenotype Associations
Set type: phenotype
Association: gene-phenotype associations from phenotyping studies of knockout mice
Measurement: association by various assays depending on phenotype

greater than expected numbers of the subset of T cells found in the thymus that express neither CD4 nor CD8 (Mammalian Phenotype Ontology, MP_0005090)

Genes (62):
NFKB2, PTCRA, FAS, DCK, RNF168, PKNOX1, ZBTB7B, MAML1, RHOH, SYK, RORC, PTPRC, ATM, BCL2, GRAP2, RAG2, PAX1, CDK6, NFATC1, IL7R, MAPK14, BHLHE40, CD3E, TPP2, BCL11B,
TP53BP1, HLA-DQB1, HELLS, TBATA, BCL10, ASXL1, NOD2, COL10A1, NCKAP1L, PRKDC, CCND3, VAV1, JAK1, HAVCR1, SPI1, E2F4, TET2, TCF3, CD247, TCF4, PNP, XRCC5, ETS1, BCL11A, FOXN1,
IL6ST, IL2, LAT, CD5, TCF12, DNMT3B, BCL2L11, CTLA4, LCP2, ITK, RAG1, CCNB2

Link: http://www.informatics.jax.org/searches/Phat.cgi?id=MP:0005090
